# Abnormality of nail color

Organism: Homo sapiens
Source: Human Phenotype Ontology gene annotations

An anomaly of the color of the nail.

Genes with this phenotype in their diseases (3):
- PEX1 (peroxisomal biogenesis factor 1): Deafness-enamel hypoplasia-nail defects syndrome (ORPHA:3220, very frequent)
- PEX6 (peroxisomal biogenesis factor 6): Deafness-enamel hypoplasia-nail defects syndrome (ORPHA:3220, very frequent)
- RNU4ATAC (RNA, U4atac small nuclear): Lowry-Wood syndrome (ORPHA:1824, occasional)

Further genes annotated to more specific terms (17):
- CAST (calpastatin)
- DSP (desmoplakin)
- CELSR1 (cadherin EGF LAG seven-pass G-type receptor 1)
- STK11 (serine/threonine kinase 11)
- KLK11 (kallikrein related peptidase 11)
- DSC3 (desmocollin 3)
- FOXC2 (forkhead box C2)
- ABCA12 (ATP binding cassette subfamily A member 12)
- ATR (ATR checkpoint kinase)
- PLCD1 (phospholipase C delta 1)
- KIF11 (kinesin family member 11)
- GJA1 (gap junction protein alpha 1)
- DSG1 (desmoglein 1)
- ATP2A2 (ATPase sarcoplasmic/endoplasmic reticulum Ca2+ transporting 2)
- TRPS1 (transcriptional repressor GATA binding 1)
- GJB2 (gap junction protein beta 2)
- KANK2 (KN motif and ankyrin repeat domains 2)

Identifier: HP:0100643
Synonyms: Nail dyschromia
Parent terms: is a Abnormal nail morphology
Child terms with annotated genes: Leukonychia (14); Yellow nails (4); Melanonychia (2)
